Organism: Danio rerio
Source: FishEnrichr library GO Biological Process GeneRIF Predicted zscore
Set type: genes predicted for the term from their co-expression with genes already linked to it

Genes (85):
- slc31a1 (solute carrier family 31 member 1)
- elovl2 (ELOVL fatty acid elongase 2)
- leg1.2 (liver-enriched gene 1, tandem duplicate 2)
- angptl3 (angiopoietin like 3)
- optn (optineurin)
- foxa2 (forkhead box A2)
- apoba (apolipoprotein Ba)
- pgk1 (phosphoglycerate kinase 1)
- eif3ha (eukaryotic translation initiation factor 3, subunit H, a)
- ezra (ezrin a)
- aldh1l1 (aldehyde dehydrogenase 1 family, member L1)
- hsd17b4 (hydroxysteroid 17-beta dehydrogenase 4)
- fgf19 (fibroblast growth factor 19)
- cldn15lb (claudin 15-like b)
- slc16a7 (solute carrier family 16 member 7)
- onecutl (one cut domain, family member, like)
- cd36 (CD36 molecule (CD36 blood group))
- sdc2 (syndecan 2)
- cisha (cytokine inducible SH2 containing protein a)
- tfr2 (transferrin receptor 2)
- park7 (parkinson protein 7)
- tm4sf4 (transmembrane 4 L six family member 4)
- ar (androgen receptor)
- ush1c (Usher syndrome 1C)
- nr5a2 (nuclear receptor subfamily 5, group A, member 2)
- tfa (transferrin-a)
- rpl22l1 (ribosomal protein L22-like 1)
- cnpy1 (canopy FGF signaling regulator 1)
- il7r (interleukin 7 receptor)
- apoa4b.1 (apolipoprotein A4 b, tandem duplicate 1)
- mttp (microsomal triglyceride transfer protein)
- gpx4a (glutathione peroxidase 4a)
- hnf1ba (HNF1 homeobox Ba)
- fabp2 (fatty acid binding protein 2, intestinal)
- pgrmc1 (progesterone receptor membrane component 1)
- cyp1a (cytochrome P450, family 1, subfamily A)
- agt (angiotensinogen)
- furina (furin, paired basic amino acid cleaving enzyme a)
- th2 (tyrosine hydroxylase 2)
- rbp4 (retinol binding protein 4, plasma)
- aldh7a1 (aldehyde dehydrogenase 7 family, member A1)
- gamt (guanidinoacetate N-methyltransferase)
- sod1 (superoxide dismutase 1, soluble)
- mcc (MCC regulator of WNT signaling pathway)
- slco1d1 (solute carrier organic anion transporter family, member 1D1)
- pkz (protein kinase containing Z-DNA binding domains)
- kcng4b (potassium voltage-gated channel modifier subfamily G member 4b)
- esr2b (estrogen receptor 2b)
- pllp (plasmolipin)
- slc34a2a (solute carrier family 34 member 2a)
- f10 (coagulation factor X)
- tm4sf5 (transmembrane 4 L six family member 5)
- ak2 (adenylate kinase 2)
- shbg (sex hormone-binding globulin)
- cyp3a65 (cytochrome P450, family 3, subfamily A, polypeptide 65)
- cat (catalase)
- cyp27b1 (cytochrome P450 family 27 subfamily B member 1)
- bmp2a (bone morphogenetic protein 2a)
- mthfd1b (methylenetetrahydrofolate dehydrogenase (NADP+ dependent) 1b)
- ihha (Indian hedgehog signaling molecule a)
- myo1b (myosin IB)
- leg1.1 (liver-enriched gene 1, tandem duplicate 1)
- igfbp2a (insulin like growth factor binding protein 2a)
- ccr7 (C-C motif chemokine receptor 7)
- esr2a (estrogen receptor 2a)
- plxnb2a.1 (plexin b2a, tandem duplicate 1)
- igf1 (insulin like growth factor 1)
- igfbp1a (insulin like growth factor binding protein 1a)
- nme2b.1 (NME/NM23 nucleoside diphosphate kinase 2b, tandem duplicate 1)
- mavs (mitochondrial antiviral signaling protein)
- gapdh (glyceraldehyde-3-phosphate dehydrogenase)
- vtg1 (vitellogenin 1)
- abcc4 (ATP binding cassette subfamily C member 4 (PEL blood group))
- fn1b (fibronectin 1b)
- hamp (hepcidin antimicrobial peptide)
- rpl5a (ribosomal protein L5a)
- met (MET proto-oncogene, receptor tyrosine kinase)
- slc26a2 (solute carrier family 26 member 2)
- eepd1 (endonuclease/exonuclease/phosphatase family domain containing 1)
- osbpl2b (oxysterol binding protein-like 2b)
- dio2 (iodothyronine deiodinase 2)
- gcgra (glucagon receptor a)
- nherf1a (NHERF family PDZ scaffold protein 1a)
- p2rx4a (purinergic receptor P2X, ligand-gated ion channel, 4a)
- cdo1 (cysteine dioxygenase, type I)

Gene list: regulation of gluconeogenesis (GO:0006111)
